# phenylmercury(1+)

Organism: Homo sapiens
Source: DSigDB
Evidence: PubChem bioassay activity

Targets (9):
- FEN1 (flap structure-specific endonuclease 1): Potency 10.0 uM
- GLS (glutaminase): Potency 12.5893 uM
- GMNN (geminin DNA replication inhibitor): Potency 10.5931 uM
- HTT (huntingtin): Potency 3.1623 uM
- KAT2A (lysine acetyltransferase 2A): Potency 0.4467 uM
- POLI (DNA polymerase iota): Potency 14.1254 uM
- SMAD3 (SMAD family member 3): Potency 0.3162 uM
- TDP1 (tyrosyl-DNA phosphodiesterase 1): Potency 0.0891 uM; Potency 0.1 uM
- VDR (vitamin D receptor): Potency 12.5893 uM
